# PROX2 (prospero homeobox 2)

Organism: Homo sapiens
Source: ChEA3 tissue library, upper GI
Content: genes co-expressed with the factor in samples of this tissue

Co-expressed genes (300):
GCM2, NXT1P1, NDUFB4P1, RPL9P31, MYL12BP2, RPA4, CTD-3066C23.1, SLC25A39P1, EEF1A1P36, DDO, RP11-417L14.1, CNTN6, YWHAZP6, RP11-1042B17.2, RP11-302I18.1, PAMR1, C14orf93, KRTAP5-4, MAP10, PTX3, RP11-781E19.1, HMGB1P10, OSR1, RP11-156G14.6, POSTN,
YY2, OFD1, CPLX3, VWDE, ADAMTS5, RPSAP27, RP1-138B7.4, IFITM9P, RPL7P58, ZCCHC8, CTC-512J14.1, RP11-457M11.6, RPL32P26, CCR10, COL11A1, ADCK1, RPL23AP43, KRT8P33, ELL, PSMC1P3, RP11-348H3.5, EDRF1, PCOLCE2, RP11-561B11.1, ATOH8,
RP11-543P15.1, ADAMTS3, HBS1L, RP13-177J6.3, ANP32CP, DDX3P1, ZNF625, ADAM3B, MAMSTR, RPS20P1, DNLZ, RP3-348I23.3, LSM3P4, RP11-822E23.6, KRT8P37, NPIPB6, TWIST2, UQCRBP1, MARCKS, NAP1L4P3, RPL39P38, SLC14A2, POC5, EEF1DP3, NKX3-2,
SLC35A3, TMEM81, RP11-762H8.2, GABRB2, RP11-82O19.2, ZNF41, AC020983.5, FAP, KCNA4, RPS3AP12, PROP1, GPR83, KCTD9, LHFPL6, HLA-K, RORC, METTL24, CSTPP1, MCIDAS, GUSBP5, PPP4R2, BEAN1, KRT8P45, ACSM1, GABRR1,
OR11A1, DDX12P, RPS7P8, KCNG2, HTRA2, CENPA, RBBP5, RP11-179D22.1, H4C11, RP1-66C13.4, SNRPCP17, DAQB-143M3.10, RP11-498D10.8, GSTA11P, SLC22A7, CDK4P1, GEMIN8P3, OR7E66P, ZNF658, RPL35P4, RPL30P14, RSL24D1P6, ZNF446, TERF1P4, CIMIP6,
RP11-20O24.1, CTD-2542C24.2, RPS26P31, GPATCH2, RP11-144L1.8, TENM3, RRAS2, PPIAP14, SLC26A4, AC010091.1, SMLR1, ZNF667, JMJD7, PDGFRB, AC026150.6, PSMC1P5, OIP5, RP11-215P8.1, AGO4, LTB4R2, RPL6P30, POMT2, RP11-173A6.2, DPY19L2P4, LRRC14,
SIAH3, RNGTT, SPDYE17, NDC80, HMGB1P45, DAB1, EIF3LP2, IRF2BP1, PGBD1, SAPCD1, TCF7L1, GSTM5, TTC6, FNDC3B, RHBDD3, TMPRSS7, TRAIP, OLIG1, CDCA7L, MTND4P15, RP11-182N22.7, EFL1P1, RPL23AP74, CTD-2311A18.1, ZNF441,
PEX5, PISD, NAA20, CEBPZ, RP4-800M22.4, EQTN, AC125232.1, ZNF668, CIMAP1C, RPS17P5, LIN37, RPS3AP5, CHKB-CPT1B, MAP3K4, RP11-396M11.1, PMF1-BGLAP, TGIF2-RAB5IF, CLCNKA, PUSL1, LSM11, CPN1, ELOCP19, RPL35P1, NSUN6, RP11-12A2.1,
SDHAF2, WBP4, AP000347.2, FFAR3, RP11-477G18.1, AL365202.1, H2AC20, AC016727.3, RP11-1023L17.1, ARHGEF9, RP11-147L13.7, HMGN1P18, FBXO43, RP11-325P15.2, A4GNT, RCBTB2, HNRNPA3P3, MAP1LC3C, BIVM, ATF4P4, ALCAM, RP11-534L20.4, TIMM13, ANGPT1, CPAMD8,
VTN, RP1-228P16.1, RAB6D, DND1P1, CD7, MAGEE1, UBXN4, OR4K2, RP11-343H5.4, FTLP10, VSNL1, GCNT7, DNAJC27, IL21R, AL365181.1, MCC, TYW3, RP11-333A23.1, HELZ, ANKRD29, RP11-312J18.5, TDH, MEST, C6orf89, DHRS3,
GPR180, NFKBIZ, RPS4XP19, SLFN12, GLYCTK, RPRM, TMEM234, VNN2, LRRIQ3, PRPSAP1, RP11-79E3.1, ZNF546, TOX3, PMS2CL, PBX2, MFSD6L, GUSB, CFAP97, TBX6, RP11-848G14.5, RPS27AP3, CCDC192, FAM86HP, DPY19L1P1, RARRES1,
CFC1, RPS4XP16, ZBTB42, SRL, CTD-2272G21.2, LINGO1, HIF1AN, CKAP2L, TUSC3, RPS6P16, MTG1, MSRA, CPT2, AC073610.5, UBE2S, CHST7, SYN3, RPL5P22, RP11-228M15.1, RTKN, TSACC, LYG1, HLA-J, SPHK2, ADAMTS7P3
